Gene set: Generalized hyperpigmentation
Species: Homo sapiens
Database: Enrichr library DisGeNET
Set type: genes associated with a disease
Resource: https://www.disgenet.org

Genes (26):
TRAPPC11 MAP2K1 BRAF HJV GNAS PAX6 SLC40A1 TINF2 PARN RTEL1 DKC1 INSR TP63 AAAS HSD3B2 MAP2K2 ACD CYP17A1 HAMP GJB6 KRAS ALDH3A2 POR GMPPA CYP11B1
TERT
